Disease: SLC35A1-congenital disorder of glycosylation
Species: Homo sapiens
Database: GenCC gene-disease validity submissions
Identifier: MONDO:0011342

Genes (1):
- SLC35A1 (solute carrier family 35 member A1): strong (autosomal recessive, Labcorp Genetics (formerly Invitae)) PMID:15576474 PMID:23873973; strong (autosomal recessive, PanelApp Australia) PMID:11157507 PMID:23873973; strong (autosomal recessive, G2P) PMID:15576474; moderate (autosomal recessive, ClinGen) PMID:9644260 PMID:15576474; 1 more
